KEGG_SELENOAMINO_ACID_METABOLISM
Homo sapiens, MSigDB 2026.2.Hs, KEGG legacy pathways

Selenoamino acid metabolism

Exact source: hsa00450

Members (26):
AHCY, AHCYL1, AHCYL2, BUD23, CBS, CTH, GGT1, GGT5, GGT6, GGT7, HEMK1, LCMT1, LCMT2, MARS1, MARS2, MAT1A, MAT2A, MAT2B, METTL2B, METTL6, PAPSS1, PAPSS2, SCLY, SEPHS1, SEPHS2,
TRMT11
